DISEASES Curated Gene-Disease Association Evidence Scores
Organism: Homo sapiens
Source: Harmonizome
disease gene evidence scores by manual literature curation

progressive supranuclear palsy: MAPT
  A movement disease characterized by serious and progressive problems with control of gait and balance, along with complex eye movement and thinking problems. It involves gradual deterioration and death of specific volumes of the brain. (Human Disease Ontology, DOID_678)
asphyxiating thoracic dystrophy: IFT80
  OMIM mapping confirmed by DO. [SN]. (Human Disease Ontology, DOID_0050592)
frontotemporal dementia: GRN, MAPT
  A basal ganglia disease characterized by progressive neuronal loss predominantly involving the frontal and/or temporal lobes of the brain resulting in a gradual and progressive decline in behavior or language. (Human Disease Ontology, DOID_9255)
adrenal cortex disease: AIP, GNAS, PDE11A, PDE8B, PRKACA, PRKAR1A
hereditary spherocytosis: ANK1, EPB42, SLC4A1, SPTA1, SPTB
  A congenital hemolytic anemia characterized by the production of red blood cells with a sphere shape, rather than the normal biconcave disk shape. (Human Disease Ontology, DOID_12971)
bartter disease: BSND, CLCNKA, CLCNKB, KCNJ1, SLC12A1
oculopharyngeal muscular dystrophy: PABPN1
  OMIM mapping confirmed by DO. [SN]. (Human Disease Ontology, DOID_11719)
beare-stevenson cutis gyrata syndrome: FGFR2
  OMIM mapping confirmed by DO. [SN]. (Human Disease Ontology, DOID_0050660)
multiple carboxylase deficiency: BTD, HLCS
  An amino acid metabolic disorder that involves failures of carboxylation enzymes. (Human Disease Ontology, DOID_857)
benign neoplasm: CTNNB1, VHL
  A disease of cellular proliferation that results in abnormal growths in the body which lack the ability to metastasize. (Human Disease Ontology, DOID_0060072)
deafness dystonia syndrome: TIMM8A
  A mitochondrial metabolism disease that is characterized by hearing loss that begins early in life, problems with movement, impaired vision, and behavior problems. (Human Disease Ontology, DOID_0050757)
cutis laxa: ATP6V0A2, ATP7A, EFEMP2, ELN, FBLN5
  A skin disease characterized by skin that is loose, hanging, wrinkled and lacking in elasticity; it can also affect connective tissue in other parts of the body, including the heart, blood vessels, joints, intestines and lungs. (Human Disease Ontology, DOID_3144)
bilirubin metabolic disorder: ABCC2, UGT1A1
  An inherited metabolic disorder that involves elevated levels of bilirubin resulting from disruption of bilirubin metabolism. (Human Disease Ontology, DOID_2741)
infantile onset spinocerebellar ataxia: TWNK
alpha 1-antitrypsin deficiency: SERPINA1
  A plasma protein metabolism disease that has_material_basis_in defective production of the protease inhibitor alpha 1-antitrypsin (A1AT), leading to decreased A1AT activity in the blood and lungs, and deposition of excessive abnormal A1AT protein in liver cells. (Human Disease Ontology, DOID_13372)
familial hemiplegic migraine: ATP1A2, CACNA1A, PRRT2, SCN1A
  A migraine with aura that is characterized by temporary numbness or weakness, often affecting one side of the body (hemiparesis). Additional features of an aura can include difficulty with speech, confusion, and drowsiness. (Human Disease Ontology, DOID_0060178)
alternating hemiplegia of childhood: ATP1A2, ATP1A3
  A hemiplegia characterized by recurrent episodes of temporary weakness or complete paralysis on one or both sides of the body. (Human Disease Ontology, DOID_0050635)
syndromic intellectual disability: PQBP1
  An intellectual disability that is characterized by the presence of associated medical and behavioral sign and symptoms. (Human Disease Ontology, DOID_0050888)
severe congenital neutropenia: ELANE, G6PC3, GFI1, HAX1, WAS
  A neutropenia characterized by a maturation arrest of granulopoiesis at the level or promyelocytes and early onset of severe bacterial infections. (Human Disease Ontology, DOID_0050590)
autoimmune disease of gastrointestinal tract: HLA-DQA1, HLA-DQB1
  A hypersensitivity reaction type II disease that is the abnormal functioning of the immune system that causes your immune system to produce antibodies or T cells against cells and/or tissues in the gastrointestinal tract. (Human Disease Ontology, DOID_0060031)
hereditary angioedema: F12, SERPING1
  OMIM mapping confirmed by DO. [SN]. (Human Disease Ontology, DOID_14735)
hereditary multiple exostoses: EXT1, EXT2
  An exostosis that has_material_basis_in a mutation on the genes EXT1, EXT2 and EXT3 which results_in multiple bony spurs throughout a child's growth. (Human Disease Ontology, DOID_206)
neutral lipid storage disease: ABHD5
  A lipid storage disease that is characterized by accumulation of triglycerides in the cytoplasm of leukocytes, muscle, liver, fibroblasts, and other tissues. (Human Disease Ontology, DOID_0050729)
cerebellar disease: FOXC1, ZIC1, ZIC4
blood platelet disease: GP1BA, GP1BB, GP9
glycogen storage disease v: PYGM
  OMIM mapping confirmed by DO. [SN]. (Human Disease Ontology, DOID_2746)
peripheral nervous system disease: PMP22, SEPTIN9, TNF
  A nervous system disease that affects the peripheral nervous system. (Human Disease Ontology, DOID_574)
protein s deficiency: PROS1
pantothenate kinase-associated neurodegeneration: PANK2
  A neurodegenerative disease that is characterized by an abnormal accumulation of iron in the brain and progressive degeneration of the nervous system. (Human Disease Ontology, DOID_3981)
spinal muscular atrophy: AR, DYNC1H1, SMN1, SMN2, UBA1, VAPB
  A motor neuron disease that is a degenerative neuromuscular disease characterized by motor neuron degeration. (Human Disease Ontology, DOID_12377)
